Organism: Homo sapiens
Source: Probes & Drugs

Targets (20):
- SIGMAR1 (sigma receptor chaperone 1): biochemical pActivity 7.49
- ADRB1 (adrenoceptor beta 1): biochemical pActivity 5.69
- GPR183 (G protein-coupled receptor 183): cellular pActivity 5.25
- HTR1D (5-hydroxytryptamine receptor 1D): biochemical pActivity 7.16
- DRD3 (dopamine receptor D3): biochemical pActivity 6.55
- HTR2B (5-hydroxytryptamine receptor 2B): biochemical pActivity 7.59
- HRH1 (histamine receptor H1): biochemical pActivity 5.84
- HTR7 (5-hydroxytryptamine receptor 7): biochemical pActivity 6.25
- GPR35 (G protein-coupled receptor 35): cellular pActivity 5.36
- CHRM3 (cholinergic receptor muscarinic 3): biochemical pActivity 6.07
- CHRM4 (cholinergic receptor muscarinic 4): biochemical pActivity 6.35
- HTR1E (5-hydroxytryptamine receptor 1E): biochemical pActivity 5.84
- HTR2A (5-hydroxytryptamine receptor 2A): biochemical pActivity 6.98; cellular pActivity 6.98
- HTR1B (5-hydroxytryptamine receptor 1B): biochemical pActivity 5.78
- HTR3A (5-hydroxytryptamine receptor 3A): biochemical pActivity 7.2
- HTR1A (5-hydroxytryptamine receptor 1A): biochemical pActivity 5.13
- FPR3 (formyl peptide receptor 3): cellular pActivity 5.29
- CHRM1 (cholinergic receptor muscarinic 1): biochemical pActivity 6.02
- HTR2C (5-hydroxytryptamine receptor 2C): biochemical pActivity 9.0; cellular pActivity 8.09
- CHRM5 (cholinergic receptor muscarinic 5): biochemical pActivity 6.53

Compound: CP-809101
